Factor: HJURP (Holliday junction recognition protein)
Species: Homo sapiens
Database: GTRD 20.06
Method: at least one ChIP-seq meta-cluster of the factor in the promoter, -1000 to +100 bp from the transcription start site

Bound genes (69):
AC106028.2, AP000769.2, CCDC127, CCT3, CRY2, DDX39B, DDX39B-AS1, DEAF1, EEF1A1, ENSG00000225760, ENSG00000230021, ENSG00000259459, ENSG00000260498, ENSG00000260774, ENSG00000267265, GADD45B, H3-3B, IFRD1, ILF2, LOC124904154, MALAT1, MED22, MIR5087, MT-CYB, MT-ND3,
MT-ND4, MT-ND4L, MT-ND5, MT-ND6, MT-RNR1, MT-RNR2, MT-TA, MT-TC, MT-TE, MT-TF, MT-TG, MT-TH, MT-TL2, MT-TN, MT-TP, MT-TR, MT-TS2, MT-TT, MT-TV, MT-TY, NCOA7, NDUFV3, PARP2, PHF14, PLD6,
PPP1R15A, PRPSAP1, RACK1, RNVU1-21, RPL3, RPL7A, RPPH1, RPS15A, SDHA, SNORD43, SNORD84, SNORD95, SPTAN1, TMEM80, TSACC, TUBB4B, VPS37B, WBP2, WDR4
